Organism: Mus musculus
Source: miEAA, miRTarBase mature

microRNAs (2):
- mmu-miR-9-5p
- mmu-miR-149-5p

microRNA set: Il1rap
